# regulation of grooming behavior (GO:2000821)

Organism: Mus musculus
Source: miEAA, GO Annotations indirect mature

microRNAs (9):
mmu-miR-129-5p, mmu-miR-758-3p, mmu-miR-297b-5p, mmu-miR-592-5p, mmu-miR-136-5p, mmu-miR-297a-5p, mmu-miR-669n, mmu-miR-297c-5p, mmu-miR-9-5p
